positive regulation of DNA primase activity (GO:1903934)
Homo sapiens, miEAA, GO Annotations indirect mature

microRNAs (160):
hsa-miR-888-3p, hsa-miR-6819-5p, hsa-miR-1973, hsa-miR-6812-5p, hsa-miR-7-5p, hsa-miR-548z, hsa-miR-4796-3p, hsa-miR-373-3p, hsa-miR-4279, hsa-miR-654-5p, hsa-miR-759, hsa-miR-608, hsa-miR-6785-5p, hsa-miR-6742-5p, hsa-miR-520b-3p, hsa-miR-4520-2-3p, hsa-miR-4478, hsa-miR-30c-2-3p, hsa-miR-4693-5p, hsa-miR-6894-5p, hsa-miR-302d-3p, hsa-miR-342-5p, hsa-miR-892a, hsa-miR-510-3p, hsa-miR-3155b,
hsa-miR-6720-5p, hsa-miR-106a-5p, hsa-miR-4513, hsa-miR-7162-3p, hsa-miR-5588-5p, hsa-miR-26b-5p, hsa-miR-3160-3p, hsa-miR-6780a-5p, hsa-miR-125b-2-3p, hsa-miR-3125, hsa-miR-665, hsa-miR-6855-3p, hsa-miR-548ah-5p, hsa-miR-3155a, hsa-miR-4799-3p, hsa-miR-6799-5p, hsa-miR-3916, hsa-let-7b-5p, hsa-miR-372-3p, hsa-miR-4728-5p, hsa-miR-541-3p, hsa-miR-3689b-3p, hsa-miR-6737-5p, hsa-miR-4494, hsa-miR-4272,
hsa-miR-520c-3p, hsa-miR-4779, hsa-miR-6500-3p, hsa-miR-6884-5p, hsa-let-7i-5p, hsa-miR-4720-5p, hsa-miR-5702, hsa-miR-106b-5p, hsa-miR-877-5p, hsa-miR-484, hsa-let-7d-5p, hsa-miR-558, hsa-miR-485-5p, hsa-miR-3605-5p, hsa-miR-186-5p, hsa-miR-6859-5p, hsa-miR-3689c, hsa-miR-6719-3p, hsa-miR-30b-3p, hsa-miR-499b-5p, hsa-miR-122b-5p, hsa-miR-1265, hsa-let-7e-5p, hsa-miR-193b-3p, hsa-miR-515-5p,
hsa-miR-203a-5p, hsa-miR-98-5p, hsa-miR-143-5p, hsa-miR-20a-5p, hsa-miR-22-3p, hsa-miR-6769b-5p, hsa-miR-19b-3p, hsa-miR-548ac, hsa-miR-6883-5p, hsa-miR-1976, hsa-miR-18a-3p, hsa-miR-302a-3p, hsa-miR-93-5p, hsa-let-7f-5p, hsa-miR-142-3p, hsa-let-7c-5p, hsa-miR-6788-5p, hsa-miR-19a-3p, hsa-miR-202-3p, hsa-miR-520d-3p, hsa-miR-149-3p, hsa-miR-615-3p, hsa-miR-203a-3p, hsa-miR-92a-2-5p, hsa-miR-1295b-3p,
hsa-miR-302b-3p, hsa-miR-6866-5p, hsa-miR-4487, hsa-miR-302c-3p, hsa-miR-3622b-5p, hsa-miR-3613-3p, hsa-miR-519d-5p, hsa-miR-302e, hsa-miR-625-3p, hsa-miR-3190-5p, hsa-miR-4318, hsa-miR-6512-3p, hsa-miR-30c-1-3p, hsa-miR-548h-3p, hsa-miR-6779-5p, hsa-let-7g-5p, hsa-miR-887-5p, hsa-miR-526b-3p, hsa-miR-3605-3p, hsa-miR-3691-3p, hsa-miR-7106-5p, hsa-miR-3609, hsa-miR-520a-3p, hsa-miR-4695-5p, hsa-miR-6747-5p,
hsa-miR-548bb-3p, hsa-miR-6769a-5p, hsa-miR-20b-5p, hsa-miR-7160-5p, hsa-miR-6778-3p, hsa-miR-4458, hsa-miR-4651, hsa-miR-6849-3p, hsa-miR-3163, hsa-miR-198, hsa-miR-4500, hsa-miR-3140-3p, hsa-miR-4495, hsa-miR-3614-5p, hsa-miR-4499, hsa-miR-890, hsa-miR-5695, hsa-miR-4520-3p, hsa-miR-548d-3p, hsa-miR-1273h-5p, hsa-miR-519d-3p, hsa-miR-4722-3p, hsa-miR-4664-5p, hsa-miR-3689a-3p, hsa-miR-6727-3p,
hsa-miR-6747-3p, hsa-miR-3929, hsa-miR-519e-5p, hsa-miR-3200-3p, hsa-miR-17-5p, hsa-let-7a-5p, hsa-miR-520e-3p, hsa-miR-4266, hsa-miR-4740-3p, hsa-miR-1303
